SW1990
Homo sapiens, Harmonizome dataset DepMap CRISPR Gene Dependency

Link: https://depmap.org/portal/cell_line/ACH-000155
Set type: cell line
Association: gene-cell line associations by sensitivity of cell line to gene knockdown
Measurement: relative cell proliferation

Genes (1121):
ZNF878, BMX, MAP4K3, ZFP2, CSAG1, AADACL2, IFNW1, SPINK5, GNRH1, ZNF729, MBOAT2, ZCCHC12, ZNF302, CPB2, TCEAL8, GLUD2, S100P, TEX9, TOGARAM2, TMEM71, TM4SF20, RDH16, STX19, GPR171, TTC29,
MRS2, LHFPL7, STK32B, TTPA, TRO, DAPP1, SLC39A12, CELA2B, IFT20, YES1, APOL6, RPS6KA5, AIDA, AGER, HBP1, ELOVL4, CREB3L3, COL11A1, NMU, ZNF615, GIMAP2, KLK6, FAM151A, FGGY, LRRCC1,
STON1, ZNF304, HLA-DOB, ANGPTL3, FAM131B, GLP2R, LMBRD1, TFEC, EPHX1, USP29, PDE4D, CLBA1, TAS2R60, NKAIN4, UTS2, SAMD3, ALDH1A2, MEDAG, COL28A1, SUCLG2, ZNF552, IFNE, PRM1, S100A8, UHRF2,
PLGRKT, PRMT9, UBE2B, EGFL8, MORC4, PRF1, ZYX, KRTAP10-10, SPA17, HLA-DQB2, SPATS2, C4BPB, ELSPBP1, ACSF3, DOK5, DSG2, XKR9, UGT8, TCEAL7, OSBPL2, LYPLAL1, RNF5, ITLN1, C5orf34, MMP14,
NRG1, WNT8B, PRCD, CMKLR2, ACKR2, C18orf32, MYH1, PON3, WDR5B, FGB, LDLRAD3, VN1R4, POLR3G, PLIN2, ENDOV, PWWP3B, KLHL20, IL1RAPL1, SLFN14, IL22, ST8SIA1, ZNF16, TRIM41, NSG1, DPPA4,
HTR2B, CDPF1, HELLS, DEFB125, HLA-DRA, AGBL1, TDRD1, FKBP1B, KLK7, DAPK2, DNAL1, SERPINI2, TSPO2, SENP5, INO80C, NT5C3B, CHIA, RSU1, SRSF12, ANKZF1, TRMT11, SPINK6, PIGZ, HDGFL1, TVP23A,
EFNA5, UBXN11, DNAI4, S100A2, SPP2, PMEL, KLHDC1, IL1A, ZNF577, PEX3, HRC, ERCC6, KRT222, CELA3B, CRIP2, FGF23, RNF148, RHD, STK17A, CERS5, C10orf53, DRC2, MS4A3, GRIA4, HYKK,
ENPEP, SMR3A, CCL25, PNLIP, CLNK, NR1H2, TRIM44, RRM2B, KRTAP20-1, SIM1, GALNT9, CPB1, CD27, DNAAF11, COL24A1, KCNMB3, RAMP1, ARMH4, PLA2G7, PCDHA6, ZNF470, FAM13A, KLK12, F2RL1, NKX6-1,
TMCO5A, ME2, MYO1D, PRDX4, S100A9, NFAT5, CLEC7A, LCN9, SENP7, TDRD9, CBX5, ZNF765, TMPRSS12, NAPB, ARMC9, TMEM95, KRT12, HSD17B2, SMAD2, CREBRF, CRADD, RAMP2, SORBS1, CIB3, VEGFD,
ZNF383, FKBP3, VAV2, AKR1A1, ENO3, RNF13, KCNIP2, ZSCAN22, NAA16, TMC1, ETV3L, LYRM1, KRT6A, AZIN1, SIRPB1, TBC1D20, HERC5, ACYP1, RGS5, COX7B2, SMPDL3B, NUDT15, CD33, HIGD1C, ANKS4B,
DOCK5, FAM216A, SLC35A3, ACSM3, ZNF69, CD151, LRRC72, S100A13, SEC24B, NME7, BEX1, GABRR1, BTLA, GNGT1, ZNF667, DRD1, SP110, DEDD, SHBG, HOXA2, AGMAT, DAAM1, BPNT2, NT5C3A, SDSL,
OMD, CDKN2C, KIAA0319L, TMEM254, ZC3H6, SLC24A1, PTGFR, ZNF845, CCDC179, CAMK1D, COL6A6, HSF2BP, PRSS22, MYLK, EDF1, IZUMO3, IFT52, CASP2, MARK3, ZNF8, NPTN, DPT, ZNF558, REXO1, IFIT1B,
ADAMTS14, ZNF652, DHDH, SCAF11, PDZD4, RHOT1, RAET1E, XIRP2, NCEH1, MAGOHB, MUCL1, SLC35D4, ACTL10, ZNF41, WDR19, HLA-DPA1, LUZP2, ZNF33B, AOPEP, LZIC, NPHP1, NT5C2, MKRN3, TAP1, TEX44,
FSIP1, ZBTB25, CHCHD6, NR4A1, SGCG, SSMEM1, EEPD1, ASB10, KLK3, ZSCAN23, FBXO38, OSGEPL1, FBXO40, ZBTB6, PRKACB, CTLA4, KIAA0825, ASIC2, NEIL1, HMCES, HIGD1A, RAB40B, ZNF695, COA8, SPAG6,
ROCK2, CHPT1, ZNF473, ENGASE, RHOU, SLC39A3, TSR3, BLOC1S2, CBLB, RP2, TSLIG3A, GPR15, PTPDC1, ZNF398, PRSS38, TAL2, GNB5, TMPRSS11A, PSD, LPAR4, ATF6, ABHD1, PCDHB16, SLC30A5, DESI2,
MAP1S, TMEM33, EPHB2, ATF3, EBAG9, LILRA2, ELMOD2, TCP11L2, ZNF559, SEC11C, ANKAR, PRDX3, MISP, NAPEPLD, HAS1, SIGLEC12, SMYD2, PTPRJ, CNTN4, PABPC3, INKA1, DEFB121, HORMAD2, ANAPC16, REXO5,
MSGN1, SVEP1, ZNF736, RUFY1, RIPOR2, VPS26A, TMEM109, SLC25A44, CCBE1, PRKG2, C9orf85, PARP4, FBXO47, HBM, FAAH2, ANK3, ICAM2, SPRY2, NOTCH4, XCR1, OXGR1, SELL, NEUROD4, NUDT2, SACK1D,
EOGT, RTL6, PSME4, RIMKLB, PDIA5, JDP2, PPP1R1A, PACSIN1, TSLP, KLK5, FYCO1, NECAP2, PDIA3, GPR156, ZNF546, ACTA2, RNF121, ZNF671, ZNF589, GSTZ1, ZNF347, BMP3, VPREB1, HLA-DQA2, MTMR12,
SPRYD3, EMCN, DPRX, ZPBP2, RBM44, MTMR14, TNXB, KRT40, WDFY4, DLG1, ELAVL3, CLCN3, DKKL1, MOXD1, ACTC1, RXRG, CD200R1L, CAPZA3, DEFB128, RABL2B, ERICH3, TMEM267, CLYBL, RAB42, PDIA6,
FUT3, PARP15, TCEA1, KCNMB1, CRMP1, P2RX6, ZUP1, RXRB, RBIS, BAIAP3, LYAR, COQ10A, FGF10, RHEBL1, ATF5, PDE1A, KRT84, DGAT2, RGL3, TRIP4, NREP, UNC79, ANKRD40, PSAT1, KRTAP19-8,
TPD52L2, HEXD, MELTF, TRPM1, ASXL3, CCDC157, TEX46, BDKRB2, HSDL2, ZNF264, EEIG2, SMIM15, IFRD1, PSG1, ZNF669, CFAP58, ACOX1, ALDH3B2, SSUH2, C3orf70, SMARCC2, KIAA1586, ZBTB8B, GARIN2, BTG4,
DUSP14, MOGAT3, CD4, ARHGEF37, ZCCHC13, VASH1, ETAA1, RIMS2, GPR179, TCAP, DLGAP2, SYT3, SMIM17, B4GALT1, SLC6A15, DYNLT5, TNS4, APCS, CYP4F2, GIMAP8, PCCA, SNX20, CYP24A1, SPDYA, MCHR2,
SIGLECL1, CCDC106, LAMP5, TCF7, KRTAP10-8, SLC35F5, DEFB118, ALOX15, IL23A, INPPL1, CCR7, NEUROD6, BCAR1, C6orf52, TMPRSS15, CLPX, GAL3ST3, UST, SCGB1D2, GPSM3, MAP3K12, ATP7B, KIAA1755, ADGRG4, TMC4,
TCEAL3, SCN1A, NIPA1, AMER1, MTX3, XKR6, GJD2, TYW2, COLQ, CCDC112, RHBDL1, ZC3H10, ITGA7, KRT74, AKR1B15, TGFBR1, RAB18, TRIM11, RIPPLY1, ZSCAN1, THAP5, PLSCR5, DNAJC14, BRME1, VNN2,
MICB, SLC43A1, ADH5, ATP13A3, SEMA4G, SLC35E2B, HDHD2, CYFIP1, RITA1, CSF1R, TEX38, CP, CYP11B2, C20orf141, MECP2, SOST, ZNF548, OXNAD1, COL18A1, CARMIL3, GPR34, OGN, COL4A6, COQ8A, JRKL,
PCDHGA7, HAVCR1, RGS19, SMAD3, BCAP31, TMEM184B, CSNK1A1L, ITPRIPL2, TPTE2, RAD23B, PIP4K2B, COMMD10, PIAS3, NAT8, SUCNR1, RMDN1, SLC2A4RG, RBM18, FNBP1, ANKRD33B, GALP, CSPP1, TAFA1, DHRS7C, TNKS2,
DCP2, HMGN5, CPA6, KDM1B, ZNF606, SNX12, LELP1, ANKRD61, SLC35C1, MSLN, MTCL1, ATF7IP2, CA14, ASF1A, CBY2, RBL2, ZFP82, ZNF234, GALNT13, CCDC15, ZNF77, TMPRSS11E, STXBP2, KLK2, IL17REL,
UAP1L1, C1orf87, ZNF630, PEX19, ZNF134, ZNF273, GNG2, PLAC8, ZNF502, FAM9A, PTH2, ALDOB, SLC27A3, KCNK18, MUC21, C8orf88, SEC23A, F2RL2, S100A4, RHOG, TOMM6, AURKC, PDCD1LG2, APOL2, PKIG,
MEA1, NUDT7, CRYZ, ACADS, CIB4, PDLIM1, ATF6B, KANK2, MYG1, BEX2, TRAM1L1, GPR152, REG4, PABIR3, DNASE1L1, H3-3B, GPR68, JAKMIP2, ADRA1B, WASF1, RNLS, SNAI2, KHDRBS2, CFAP73, TENT4A,
CCL17, ZNF721, SETD3, GPNMB, CCL13, FTO, CSHL1, DSC3, CCDC191, C7, LYG1, COL23A1, HCFC1R1, ZNF420, DCD, PRKAR2A, CALB2, SLC27A1, CA13, KRTAP13-2, ALX4, KRTAP19-7, MXD3, PLK5, DTNB,
VAPB, BEGAIN, APOF, FZD7, CFAP52, BBS5, RAB3GAP2, ARSK, CD70, HCLS1, FMC1, TREX2, KIF12, ZBED4, CILP, AMHR2, SRCIN1, CCNI2, ATP5MC3, SKIC2, SH2D7, MPG, MYEOV, NARF, ACP6,
APCDD1, BLMH, CHAC2, CRAT, GTPBP2, KANSL1L, ITIH4, RELL1, THEMIS2, ANGPTL5, LY6G5B, NFIL3, ITSN2, ANKRD42, ZNF530, PCYT1B, MIMS2, MGAT4A, NRM, C8G, BTN2A2, MID1, CD300LD, AKAP5, APOC3,
PINK1, MS4A13, BEST1, PTPRCAP, RHOJ, SLC34A1, NHERF4, SPEM1, LZTS2, OTOL1, ZNF614, OSBPL9, DRC9, TRPV1, PNRC2, ANKRD24, MCFD2, SLC41A2, TSTD2, KBTBD12, CCSAP, C19orf67, MX2, SNX10, SPATA31F1,
GLOD5, TUBAL3, BOD1L1, SERPINI1, STBD1, SACK1H, RAB5B, KRTAP10-5, MAF1, MPP4, KRTAP12-3, ZFP37, FOXM1, SLC12A3, TRMU, LTA, TMEM106C, EIF3L, GRM5, GIGYF2, JPH2, DPY19L2, GTPBP1, PGC, PILRB,
LDB3, TEAD4, BPIFC, PPT2, PTPRA, CNFN, ZNF726, MKNK1, TCF23, RECQL5, NCAM2, MACF1, EDC4, EXOC2, MTNAP1, TMEM74, MUC15, ZCWPW1, KRABD1, NAPSA, NPY5R, A2ML1, KCTD18, PIH1D2, CCL3,
NTN3, TNFRSF10D, NSMCE4A, AFM, DNMT3L, ECI1, ISG15, C10orf62, PATL2, LECT2, ZCCHC2, NLRP10, NKX2-5, NR2E1, STIM1, UGT1A1, USP18, TCAF1, DGAT2L6, SSX3, MDK, FAM76A, TSPAN4, OTUD4, PCDHB13,
RLN3, KITLG, ABI3, QKI, CRIPT, SCLT1, NADK, TMCC2, NNAT, TFF1, CDCA3, NEURL1, CES3, UCKL1, RASL10B, QPCT, ZNF318, C5AR2, NUB1, TMEM11, C14orf93, TMEM198, KRTAP1-1, RBP5, SLC16A8,
NDRG1, ZNF100, RFX1, JAG2, NUDCD2, ACKR3, MYSM1, GGTLC1, CHML, H4C1, ODAD3, SORCS3, HTR3B, PAIP2, KLK13, SLC22A14, SPESP1, GPX6, CD63, B3GNT8, DDX19B, BDKRB1, TIMM17B, IZUMO2, PPM1M,
FABP12, TRPV5, LHCGR, SERPINA9, EFCAB5, ZNF160, RNASEH2A, OSBPL5, RASD1, GASK1A, CSDE1, CPNE9, COL21A1, GPRIN3, SGMS1, PARP9, TAS2R4, PVALB, SYT1, JKAMP, ZNF701, USP17L10, ADGRB3, CDC42EP3, TBC1D14,
ZNF655, USP12, YTHDF2, MGRN1, MYO7A, IL6ST, AKAP12, KRTAP3-2, UFC1, INHA, KRTAP9-9, RASSF3, JAZF1, TMED8, HHIPL1, CLN3, MBOAT7, KLK1, TFPT, BCL2L14, ZNF99, SPMIP10, CALHM5, DTD2, UGT2A3,
ARHGEF25, ISOC2, LAMTOR1, DGCR2, C8orf34, CNOT10, BEND6, MMRN1, NPM3, ELL3, RRAGC, NAT2, VSNL1, ATRN, CD109, DNMBP, GPR37L1, SLCO1C1, HEY2, REG1A, EPM2A, BRINP1, BMPR1A, IL12B, LCE1B,
SESTD1, PARM1, CCDC60, VCF2, RBM26, IL40, TLDC2, GREB1, KRTAP9-6, IER3IP1, CDC37L1, SH2D3A, EIF4H, MYCBP, ADCYAP1R1, SMARCA1, CSNK2A1, VPS39, CTHRC1, LCE6A, ANKRD30A, KRT39, CDH7, PDZD8, CHRNA5,
DPPA5, SPNS1, RILPL2, FARP2, APC, ZNF135, BLZF1, GNA12, TMEM203, ZNF524, TMEM14A, GNB4, DES, VCAN, GPX1, GIMAP1, LHB, VPS4A, PMAIP1, CPE, YTHDF1, CD59, RNF213, CREB3L4, RNFT1,
NR1D2, PRXL2C, IFI27L2, R3HDML, SUN1, HSD17B8, CXorf58, LAG3, LARP4, FAM162B, NFRKB, SCRT2, PSMB8, ALKBH1, ARHGEF15, EBPL, IKZF4, BARX1, RGS8, SZRD1, AGBL2, FIS1, GABBR1, SCGB1D1, AMBN,
BLTP1, TMEM167A, KCNK1, ZDBF2, COMMD8, LRRC32, MSI2, SLC17A2, MYOC, SAXO4, MPV17, EIF4E2, CLCN1, B4GALNT2, FEM1A, IFT74, SLC25A33, TXNDC15, MSI1, NPHP3, CTC1
